Leggadina forresti: curated Gene Ontology annotations
Source: UniProt-GOA
Evidence codes: ISS sequence or structural similarity

cytochrome-c oxidase activity (molecular function, GO:0004129)
- MT-CO2 (Cytochrome c oxidase subunit 2): enables, ISS; contributes to, ISS

mitochondrial inner membrane (cellular component, GO:0005743)
- MT-CO2: located in, ISS

respiratory chain complex IV (cellular component, GO:0045277)
- MT-CO2: part of, ISS
